Organism: Drosophila melanogaster
Source: Alliance of Genome Resources disease annotations
Evidence codes: IEA electronic annotation

Associated genes (1):
- SerT (Serotonin transporter): marker via orthology, IEA based on SLC6A4 (Hsa)

Further genes annotated to more specific terms (11):
- Cat (Catalase)
- CatB (Catalase B)
- cnc (cap-n-collar)
- FoxP (Forkhead box P)
- Ho (Heme oxygenase)
- Mvl (Malvolio)
- Sod1 (Superoxide dismutase 1)
- Sod3 (Superoxide dismutase 3)
- Tehao (tehao)
- Tl (Toll)
- Toll-9 (Toll-9)

Disease: leishmaniasis
A parasitic protozoa infectious disease that involves infection caused by protozoan parasite of the genus Leishmania, which is transmitted by the bite of sand fly (subfamily Phlebotominae).
Identifier: DOID:9065
Synonyms: leishmaniases
Parent terms: is a parasitic protozoa infectious disease; is a Euglenozoa Infections; is a Parasitic Skin Diseases
Child terms with annotated genes: cutaneous leishmaniasis (9); visceral leishmaniasis (3)
